Laminin beta-3 chain (LAMB3)
Therapeutic Target Database, clinical trial target

Gene: LAMB3
Synonyms: Nicein subunit beta; Laminin5beta3; Laminin-5 subunit beta; Laminin subunit beta-3; Laminin B1k chain; Laminin 5 beta 3; LAMNB1; Kalinin subunit beta; Kalinin B1 chain; Epiligrin subunit bata
Function: Binding to cells via a high affinity receptor, laminin is thought to mediate the attachment, migration and organization of cells into tissues during embryonic development by interacting with other extracellular matrix components.

Drugs by highest clinical status
Phase 1: LAMB3-transduced autologous epidermal stem cells (modulator)
